Organism: Homo sapiens
Source: miEAA, NPInter mature

microRNAs (13):
hsa-miR-21-3p hsa-miR-590-3p hsa-miR-545-3p hsa-miR-374a-3p hsa-miR-7-2-3p hsa-miR-548q hsa-miR-570-3p hsa-miR-4282 hsa-miR-335-3p hsa-miR-7-1-3p hsa-miR-640 hsa-miR-3173-3p hsa-miR-513b-5p

microRNA set: CFHR1
